Organism: Homo sapiens
Source: Human Reference Atlas ASCT+B tables
Organ: allen brain
References: Siletti, Kimberly et al. 2022. "Transcriptomic diversity of cell types across the adult human brain." bioRxiv. https://doi.org/10.1101/2022.10.12.511898; https://doi.org/10.1101/2022.10.12.511898

Gene markers (3):
- TG (thyroglobulin)
- S100Z (S100 calcium binding protein Z)
- MEPE (matrix extracellular phosphoglycoprotein)

Cell type: Amex_161, allen brain
Located in: gray matter of forebrain
